Organism: Xenopus laevis
Source: Gene Ontology annotations
Aspect: molecular function
Evidence codes: IEA electronic annotation

Genes annotated directly (2):
- aprt.L: enables, IEA
- aprtl.L: enables, IEA

GO term: adenine phosphoribosyltransferase activity
Catalysis of the reaction: AMP + diphosphate = adenine + 5-phospho-alpha-D-ribose 1-diphosphate.
Identifier: GO:0003999
Parent terms: is a purine phosphoribosyltransferase activity
